Organism: Bos taurus
Source: Gene Ontology annotations
Aspect: biological process
Evidence codes: IEA electronic annotation

Genes annotated directly (1):
- UCKL1 (uridine-cytidine kinase 1 like 1): involved in, IEA

Further genes annotated to more specific terms (8):
- TK1 (thymidine kinase 1)
- UPP2 (uridine phosphorylase 2)
- NME6 (NME/NM23 nucleoside diphosphate kinase 6)
- UPP1 (uridine phosphorylase 1)
- UCK2 (uridine-cytidine kinase 2)
- UCK1 (uridine-cytidine kinase 1)
- CDA (cytidine deaminase)
- TPK1 (thiamin pyrophosphokinase 1)

GO term: pyrimidine-containing compound salvage
Any process that generates a pyrimidine-containing compound, a nucleobase, nucleoside, nucleotide or nucleic acid that contains a pyrimidine base, from derivatives of them without de novo synthesis.
Identifier: GO:0008655
Parent terms: is a metabolic compound salvage; is a pyrimidine-containing compound biosynthetic process
Child terms with annotated genes: pyrimidine nucleotide salvage (8); thiamine salvage (1)
